Gene list: Auditory Cortex
Species: Homo sapiens
Database: Enrichr library PhenGenI Association 2021
Set type: genes mapped to variants associated with a trait
Resource: https://www.ncbi.nlm.nih.gov/gap/phegeni

Genes (52):
- ACAA2 (acetyl-CoA acyltransferase 2)
- ACTG1P13 (actin gamma 1 pseudogene 13)
- ALKAL2 (ALK and LTK ligand 2)
- ASXL2 (ASXL transcriptional regulator 2)
- BNC2 (basonuclin zinc finger protein 2)
- CCDC149 (coiled-coil domain containing 149)
- CD28 (CD28 molecule)
- COXFA4 (cytochrome c oxidase associated subunit FA4)
- CSMD1 (CUB and Sushi multiple domains 1)
- DDIT4 (DNA damage inducible transcript 4)
- DISC1FP1 (DISC1 fusion partner 1)
- DNAJB12 (DnaJ heat shock protein family (Hsp40) member B12)
- DSE (dermatan sulfate epimerase)
- DTNB (dystrobrevin beta)
- ERVFRD-1 (endogenous retrovirus group FRD member 1, envelope)
- FAM209A (family with sequence similarity 209 member A)
- FAM209B (family with sequence similarity 209 member B)
- FBN2 (fibrillin 2)
- GCNT7 (glucosaminyl (N-acetyl) transferase family member 7)
- HMGN2P7 (high mobility group nucleosomal binding domain 2 pseudogene 7)
- HSPA8P8 (heat shock protein family A (Hsp70) member 8 pseudogene 8)
- KALRN (kalirin RhoGEF kinase)
- KLF12 (KLF transcription factor 12)
- KNSTRN (kinetochore localized astrin (SPAG5) binding protein)
- LINC00470 (long independently transcribed non-coding RNA 470)
- LOC101929633 (uncharacterized LOC101929633)
- MARK2P12 (MARK2 pseudogene 12)
- MED12L (mediator complex subunit 12L)
- METTL4 (methyltransferase 4, N6-adenosine)
- MIR7160 (microRNA 7160)
- NEDD9 (neural precursor cell expressed, developmentally down-regulated 9)
- P2RY14 (purinergic receptor P2Y14)
- POU3F4 (POU class 3 homeobox 4)
- PRKCA (protein kinase C alpha)
- PTTG1P1 (PTTG1 pseudogene 1)
- RNU6-26P (RNA, U6 small nuclear 26, pseudogene)
- RNU6-67P (RNA, U6 small nuclear 67, pseudogene)
- RNU7-51P (RNA, U7 small nuclear 51 pseudogene)
- RPL22P22 (ribosomal protein L22 pseudogene 22)
- RPL31P31 (ribosomal protein L31 pseudogene 31)
- SEC63P2 (SEC63 homolog, protein translocation regulator pseudogene 2)
- SH3BP5 (SH3 domain binding protein 5)
- SLITRK1 (SLIT and NTRK like family member 1)
- SMUG1P1 (single-strand-selective monofunctional uracil-DNA glycosylase 1 pseudogene 1)
- SNORD3P3 (small nucleolar RNA, C/D box 3 pseudogene 3)
- SNORD56B (small nucleolar RNA, C/D box 56B)
- STEAP2-AS1 (STEAP2 antisense RNA 1)
- TMEM121B (transmembrane protein 121B)
- TMEM18 (transmembrane protein 18)
- TNFAIP8 (TNF alpha induced protein 8)
- VPS8 (VPS8 subunit of CORVET complex)
- ZNF804B (zinc finger protein 804B)
